Transcription factor: Twist1 (twist family bHLH transcription factor 1)
Species: Rattus norvegicus
Database: TransmiR v3, literature

Activated microRNAs (1):
- rno-mir-199a: hepatic stellate cells, Luciferase reporter assay; PMID 32499481
